Organism: Homo sapiens
Source: DSigDB
Evidence: approved drug, PubChem bioassay activity

Targets (5):
- CHRM1 (cholinergic receptor muscarinic 1)
- CHRM3 (cholinergic receptor muscarinic 3)
- CHRM4 (cholinergic receptor muscarinic 4)
- CHRM5 (cholinergic receptor muscarinic 5)
- CYP3A4 (cytochrome P450 family 3 subfamily A member 4): Potency 5.0119 uM

Compound: Dicyclomine hydrochloride
